Organism: Xenopus laevis
Source: Alliance of Genome Resources disease annotations
Evidence codes: IEA electronic annotation

Associated genes (2):
- serpina1.L (serpin peptidase inhibitor, clade A (alpha-1 antiproteinase, antitrypsin), member 1 L homeolog): implicated via orthology, IEA based on SERPINA1 (Hsa)
- serpina1.S (serpin peptidase inhibitor, clade A (alpha-1 antiproteinase, antitrypsin), member 1 S homeolog): implicated via orthology, IEA based on SERPINA1 (Hsa)

Disease: ileitis
An inflammatory bowel disease characterized by inflammation located in ileum, has symptom diarrhea, has symptom abdominal pain, often in the right lower quadrant, has symptom weight loss.
Identifier: DOID:0060189
Synonyms: Crohn's ileitis
Parent terms: is a Crohn's disease; is a Ileal Diseases; is a Enteritis
